# Double-negative T cell, Spleen, Melanoma

Organism: Mus musculus
Source: CellMarker 2.0
Tissue: Spleen
Condition: Melanoma

Marker genes (1):
- Rorgt: experiment (PMID 34912335)

Papers: Conditional Deletion of Pdcd1 Identifies the Cell-Intrinsic Action of PD-1 on Functional CD8 T Cell Subsets for Antitumor Efficacy. Frontiers in immunology 2021 (PMID 34912335)
